# positive regulation of cellular component organization

Organism: Xenopus tropicalis
Source: Gene Ontology annotations
Aspect: biological process
Evidence codes: IEA electronic annotation

Any process that activates or increases the frequency, rate or extent of a process involved in the formation, arrangement of constituent parts, or disassembly of cell structures, including the plasma membrane and any external encapsulating structures such as the cell wall and cell envelope.

Genes annotated directly: acts upstream of or within, IEA (7):
cdc42, p2rx7.2, hip1r, itgb1, p2rx7, amigo1, hip1

Further genes annotated to more specific terms (184):
abl2, add1, akirin1, amigo2, amigo3, anapc11, anapc5, anapc7, ankrd53, arhgef10, arhgef10l, asap1, atg2a, atm, aurkb, baiap2, baiap2l1, baiap2l2, bicd1, bid, brcc3, btc, c2cd5, cdc16, cdc23,
cdc42ep1, cdc42ep2, cdc42ep3, cdc42ep4, cdc42ep5, cep120, chodl, clip1, clstn1, clstn2, clstn3, cnot1, cpap, cracd, cul3, dab2, dbn1, dbnl, ddr1, ddr2, ddr2l, def8, doc2a, doc2b, dock11,
drg1, eif5a2, elapor1, entr1, eps8, eps8l1, eps8l2, eps8l3, evl, fam162a, fchsd1, fchsd2, fhod1, fhod3, flot1, fmr1, gp5, igf2, igf3, jmjd4, lats2, limch1, limk1, lnpk, LOC100485322,
LOC100496796, LOC100497338, LOC101730247, LOC101732341, LOC101734770, LOC116412398, LOC733735, lrrc15, lrrc24, lrrc4b, lrrtm1, lrrtm4, mavs, mff, micu1, mief1, mief2, mien1, mllt11, mtss1, mul1, myo3a, myo3b, nck1, nck2,
ndel1, ndnf, nek7, nes, nrp1, ntrk1, ntrk2, ntrk3, obscn, pacsin1, palm, pan2, pan3, pfn1, pfn2, pgam5, pick1, pld3, plk4, plxnb1, plxnb2, plxnb3, plxnc1, plxnd1, ppm1e,
ppm1f, ppp1r35, psmc6, rab3gap1, rabl3, rac2, rapgef1, rph3a, rph3al, rtn4rl1, rtn4rl2, ryk, sdc1, sema4d, slain1, slain2, slitrk1, slitrk2, slitrk3, slitrk4, slitrk5, slitrk6, slx4, snx30, snx4,
spast, srpx2, ss18l1, ssbp1, stra8, syndig1, synpo, synpo2, synpo2l, syt1, syt11, syt13, syt2, syt3, syt4, syt5, syt7, syt8, syt9, tapt1, tgfa, thy1, tiam1, tppp3, ttn,
twf1, twf2, vasp, wasf1, wasf2, wasf3, XB5822256, yme1l1, zfyve27

Identifier: GO:0051130
Synonyms: positive regulation of cell organisation; up regulation of cell organization; up-regulation of cell organization; upregulation of cell organization
Parent terms: is a positive regulation of cellular process; is a regulation of cellular component organization
Regulates: positively regulates cellular component organization
Child terms with annotated genes: positive regulation of organelle organization (107); positive regulation of protein-containing complex assembly (27); positive regulation of cell projection organization (52); positive regulation of protein-containing complex disassembly (5); positive regulation of endocytosis (5); positive regulation of cell-substrate junction organization (1); positive regulation of synaptic vesicle membrane organization (14); positive regulation of cell junction assembly (23); positive regulation of supramolecular fiber organization (44); positive regulation of adherens junction organization (1); positive regulation of membrane tubulation (1)
